cellular detoxification
Sus scrofa, Gene Ontology annotations

Any process carried out at the cellular level that reduces or removes the toxicity of a toxic substance. These may include transport of the toxic substance away from sensitive areas and to compartments or complexes whose purpose is sequestration of the toxic substance.

Identifier: GO:1990748
Parent terms: is a cellular process; is a detoxification; part of cellular response to toxic substance
Child terms with annotated genes: cellular detoxification of nitrogen compound (2); cellular oxidant detoxification (65); toxic metabolite repair (4); cellular detoxification of aldehyde (13); cellular detoxification of metal ion (4)
Aspect: biological process
Evidence codes: IBA biological aspect of ancestor; IEA electronic annotation; ISS sequence or structural similarity

Genes annotated directly (2):
- MT3 (metallothionein 3): involved in, ISS
- LANCL1 (LanC like glutathione S-transferase 1): involved in, IBA; IEA

Genes annotated directly: involved in, IEA (6):
AIFM2 AQP8 FABP1 RAB40B SLC22A2 SLC29A4

Further genes annotated to more specific terms (86):
- UPK3BL2 (uroplakin 3B like 2)
- MTARC1 (mitochondrial amidoxime reducing component 1)
- PRDX5 (peroxiredoxin 5)
- UBIAD1 (UbiA prenyltransferase domain containing 1)
- GPX7 (glutathione peroxidase 7)
- CP (ceruloplasmin)
- RDH11 (retinol dehydrogenase 11)
- PTGS2 (prostaglandin-endoperoxide synthase 2)
- GPX4 (glutathione peroxidase 4)
- CYGB (cytoglobin)
- DUOX1 (dual oxidase 1)
- MB (myoglobin)
- AMBP (alpha-1-microglobulin/bikunin precursor)
- AKR1A1 (aldo-keto reductase family 1 member A1)
- ADK (adenosine kinase)
- SLC11A1 (solute carrier family 11 member 1)
- A0A8W4F7Q6
- PRXL2A (peroxiredoxin like 2A)
- ESD (esterase D)
- GATD1 (glutamine amidotransferase class 1 domain containing 1)
- GPX2 (glutathione peroxidase 2)
- PRDX1 (peroxiredoxin 1)
- MGST1 (microsomal glutathione S-transferase 1)
- ALDH1A1 (aldehyde dehydrogenase 1 family member A1)
- CLIC2 (chloride intracellular channel 2)
- TXNRD2 (thioredoxin reductase 2)
- TP53INP1 (tumor protein p53 inducible nuclear protein 1)
- GPX6 (glutathione peroxidase 6)
- ABCB6 (ATP binding cassette subfamily B member 6)
- SELENOS (selenoprotein S)
- A0A287ASH7
- ALDH2 (aldehyde dehydrogenase 2 family member)
- CAT (catalase)
- APOE (apolipoprotein E)
- GPX5 (glutathione peroxidase 5)
- GSTK1 (glutathione S-transferase kappa 1)
- PRDX2 (peroxiredoxin 2)
- SELENOT (selenoprotein T)
- PRDX3 (peroxiredoxin 3)
- TXNRD3 (thioredoxin reductase 3)
- HAGH (hydroxyacylglutathione hydrolase)
- GPX3 (glutathione peroxidase 3)
- SLC39A8 (solute carrier family 39 member 8)
- MAPDA (N6-Methyl-AMP deaminase)
- TPO (thyroid peroxidase)
- SOD2 (superoxide dismutase 2)
- CLYBL (citramalyl-CoA lyase)
- RDH12 (retinol dehydrogenase 12)
- GSTM3 (glutathione S-transferase mu 3)
- CPHL1 (ceruloplasmin and hephaestin like 1)
- SOD3 (superoxide dismutase 3)
- TXNRD1 (thioredoxin reductase 1)
- PRDX6 (peroxiredoxin 6)
- SESN1 (sestrin 1)
- APOM (apolipoprotein M)
- ADH5 (alcohol dehydrogenase 5 (class III), chi polypeptide)
- PTGS1 (prostaglandin-endoperoxide synthase 1)
- SOD1 (superoxide dismutase 1)
- PXDN (peroxidasin)
- MGST2 (microsomal glutathione S-transferase 2)
- CCS (copper chaperone for superoxide dismutase)
- PNKD (PNKD metallo-beta-lactamase domain containing)
- GSTO1 (glutathione S-transferase omega 1)
- LPO (lactoperoxidase)
- GPX1 (glutathione peroxidase 1)
- ALDH3A1 (aldehyde dehydrogenase 3 family member A1)
- ATP7B (ATPase copper transporting beta)
- EPX (eosinophil peroxidase)
- CLIC1 (chloride intracellular channel 1)
- GSTO2 (glutathione S-transferase omega 2)
- GSR (glutathione-disulfide reductase)
- SRXN1 (sulfiredoxin 1)
- MPO (myeloperoxidase)
- LTC4S (leukotriene C4 synthase)
- A0A8W4FJQ9
- HAGHL (hydroxyacylglutathione hydrolase like)
- SESN2 (sestrin 2)
- ADH4 (alcohol dehydrogenase 4 (class II), pi polypeptide)
- GSTA1 (glutathione S-transferase alpha 1)
- APOA4 (apolipoprotein A4)
- PRDX4 (peroxiredoxin 4)
- ALOX5AP (arachidonate 5-lipoxygenase activating protein)
- NXN (nucleoredoxin)
- GPX8 (glutathione peroxidase 8 (putative))
- SUCLA2 (succinate-CoA ligase ADP-forming subunit beta)
- DUOX2 (dual oxidase 2)
